# CYSTAMINE

Organism: Homo sapiens
Source: Probes & Drugs

Targets (6):
- CHRM1 (cholinergic receptor muscarinic 1): biochemical pActivity 7.45
- EHMT2 (euchromatic histone lysine methyltransferase 2): biochemical pActivity 4.82
- FBXO3 (F-box protein 3): biochemical pActivity 4.8
- MAPT (microtubule associated protein tau): biochemical pActivity 4.9
- THPO (thrombopoietin): biochemical pActivity 4.5
- TSHR (thyroid stimulating hormone receptor): biochemical pActivity 5.2
